# protein K48-linked ubiquitination

Organism: Homo sapiens
Source: miEAA, miRPathDB GO Biological process mature

microRNAs (7):
hsa-miR-17-5p, hsa-miR-18a-5p, hsa-miR-19a-3p, hsa-miR-21-5p, hsa-miR-27a-3p, hsa-miR-27b-3p, hsa-miR-4509
